Organism: Rattus norvegicus
Source: Rat Genome Database Pathway Ontology annotations
Evidence codes: ISO sequence orthology

Genes annotated directly: ISO from SMPDB (24):
- Ak3 (adenylate kinase 3)
- Cad (carbamoyl-phosphate synthetase 2, aspartate transcarbamylase, and dihydroorotase)
- Cant1 (calcium activated nucleotidase 1)
- Cda (cytidine deaminase)
- Cmpk2 (cytidine/uridine monophosphate kinase 2)
- Ctps1 (CTP synthase 1)
- Dctd (dCMP deaminase)
- Dhodh (dihydroorotate dehydrogenase)
- Dpyd (dihydropyrimidine dehydrogenase)
- Dpys (dihydropyrimidinase)
- Dut (deoxyuridine triphosphatase)
- Gda (guanine deaminase)
- Itpa (inosine triphosphatase)
- Nme6 (NME/NM23 nucleoside diphosphate kinase 6)
- Nt5c2 (5'-nucleotidase, cytosolic II)
- Rrm2 (ribonucleotide reductase regulatory subunit M2)
- Rrm2b (ribonucleotide reductase regulatory TP53 inducible subunit M2B)
- Tk1 (thymidine kinase 1)
- Tymp (thymidine phosphorylase)
- Tyms (thymidylate synthetase)
- Uckl1 (uridine-cytidine kinase 1-like 1)
- Umps (uridine monophosphate synthetase)
- Upb1 (beta-ureidopropionase 1)
- Upp2 (uridine phosphorylase 2)

Pathway: dihydropyrimidinase deficiency pathway
An autosomal recessive disorder resulting from alterations in pyrimidine degradation pathway due to mutations in dihydropyrimidinase gene (DPYS). DPYS catalyzes the second step in pyrimidine bases (uracil and thymine) catabolism.
Identifier: PW:0002211
Parent terms: is a inborn error of purine-pyrimidine metabolism pathway
